Organism: Schizosaccharomyces pombe
Source: Gene Ontology annotations
Aspect: cellular component
Evidence codes: ISO sequence orthology

Genes annotated directly (3):
- pdp2 (PWWP domain containing protein): part of, ISO
- pdp3 (PWWP domain-containing protein): part of, ISO
- pdp1 (PWWP domain protein Pdp1): part of, ISO

Further genes annotated to more specific terms (2):
nto1, mst2

GO term: NuA3 histone acetyltransferase complex
A Gcn5-independent multisubunit complex that catalyzes the acetylation of histone H3. The budding yeast complex includes Sas3p, Taf30p, and Yng1p.
Identifier: GO:0033100
Parent terms: is a H3 histone acetyltransferase complex
Child terms with annotated genes: NuA3a histone acetyltransferase complex (1); NuA3b histone acetyltransferase complex (1)
